GO term: mitochondrial DNA repair
Species: Dictyostelium discoideum
Database: Gene Ontology annotations
Description: The process of restoring mitochondrial DNA after damage.
Identifier: GO:0043504
Parent terms: is a DNA repair; is a mitochondrial DNA metabolic process
Aspect: biological process
Evidence codes: IBA biological aspect of ancestor

Genes annotated directly (1):
- msh1 (DNA mismatch repair protein): involved in, IBA
